Gene set: PK1 PANCREAS
Species: Homo sapiens
Database: Enrichr library Cancer Cell Line Encyclopedia
Set type: genes highly expressed in a cancer cell line relative to other lines
Resource: https://portals.broadinstitute.org/ccle/home

Genes (37):
LOC100505839 S1PR5 LOC100506119 SPRR1B SLC46A1 GCOM1 ZNF488 SRC DHRS9 UPK3B ANKRD2 PADI3 CYSRT1 PHACTR3 SLC29A3 SNX29 PPP2R2B KRABD1 LOC255130 LMOD3 SNCG KRT13 DRD1 WNT7B CPZ
ARHGAP23 DNAH2 ZNF341 CT62 C1QTNF6 NIPAL4 GJB5 LY6D SLC2A9 CALB2 CLDN9 SERPINF2
